Organism: Mus musculus
Source: DoRothEA, low-confidence levels D and E
Confidence scale: A (highest, curated) to E (lowest, predicted from motifs or co-expression)

Confidence E, positive mode of regulation (24):
Acad12, Pierce2, Hmgn3, Zfp11, Ptgr3, Zmynd12, Trim45, Zkscan6, Lias, Ero1b, Rnf43, Nek10, Pxmp4, Fam227b, Cep162, Zfp78, Ndrg3, Amt, Zfp382, Kcnn2, Spag8, Acad10, Srgap3, Akap3

Transcription factor: Zfp93 (zinc finger protein 93)
